Organism: Homo sapiens
Source: Harmonizome dataset GO Biological Process Annotations
Set type: biological process
Association: gene-biological process associations from curated gene annotations
Measurement: association by literature curation

Genes (10):
PTGIS, ACP5, CD34, CAV1, IL10, IL4, TSPO, ZC3H12A, ATP2B4, GLA

Set: negative regulation of nitric oxide biosynthetic process
Any process that stops, prevents, or reduces the frequency, rate or extent of the chemical reactions and pathways resulting in the formation of nitric oxide. (Gene Ontology, GO_0045019)
Link: http://amigo.geneontology.org/amigo/term/GO:0045019
